Human herpesvirus 3 strain Dumas: curated Gene Ontology annotations
Source: UniProt-GOA
Evidence codes: EXP inferred from experiment; IDA direct assay; ISS sequence or structural similarity

DNA binding (molecular function, GO:0003677)
- DBP (Major DNA-binding protein): enables, IDA PMID:2828675
- ORF51 (Replication origin-binding protein): enables, IDA PMID:2164726

host cell Golgi apparatus (cellular component, GO:0044177)
- ORF9 (Tegument protein VP22): located in, ISS
- ORF53 (Cytoplasmic envelopment protein 1): located in, EXP PMID:29116592
- ORF7 (Tegument protein UL51 homolog): located in, ISS

host cell Golgi membrane (cellular component, GO:0044178)
- ORF0 (Membrane protein 0): located in, ISS
- 39 (Protein UL20 homolog): located in, EXP PMID:36808561; located in, EXP PMID:17027059
- ORF65 (Envelope protein US9): located in, EXP PMID:11162819

host cell cytoplasm (cellular component, GO:0030430)
- ORF11 (Tegument protein UL47 homolog): located in, EXP PMID:21276599
- ORF9: located in, ISS
- ORF7: located in, ISS

host cell nuclear membrane (cellular component, GO:0044200)
- 39: located in, ISS

host cell nucleus (cellular component, GO:0042025)
- ORF11: located in, EXP PMID:21276599
- ORF9: located in, ISS
- ORF10 (Tegument protein VP16 homolog): located in, ISS
- DBP: located in, IDA PMID:16189009

host cell plasma membrane (cellular component, GO:0020002)
- 39: located in, EXP PMID:17027059
- ORF65: located in, EXP PMID:11162819

viral tegument (cellular component, GO:0019033)
- ORF11: located in, EXP PMID:21276599
- ORF9: located in, ISS
- ORF10: located in, ISS
- ORF7: located in, ISS

virion membrane (cellular component, GO:0055036)
- ORF65: located in, EXP PMID:11162819

DNA-templated viral transcription (biological process, GO:0039695)
- ORF10: involved in, IDA PMID:8386275
- ORF62 (Major viral transcription factor ICP4 homolog): involved in, IDA PMID:16840315

bidirectional double-stranded viral DNA replication (biological process, GO:0039686)
- DBP: involved in, IDA PMID:21937644
- ORF51: involved in, IDA PMID:7831822

nuclear capsid assembly (biological process, GO:0039708)
- 33 (Capsid scaffolding protein): involved in, IDA PMID:9407380

symbiont-mediated suppression of host-directed shutoff of host translation (biological process, GO:0141154)
- ORF63 (Transcriptional regulator ICP22 homolog): involved in, EXP PMID:20563710
